nucleotide-sugar transmembrane transporter activity
Danio rerio, Gene Ontology annotations

Enables the transfer of a nucleotide-sugar from one side of a membrane to the other. A nucleotide-sugar is any nucleotide in which the distal phosphoric residue of a nucleoside 5'-diphosphate is in glycosidic linkage with a monosaccharide or monosaccharide derivative.

Identifier: GO:0005338
Parent terms: is a organophosphate ester transmembrane transporter activity; is a nucleobase-containing compound transmembrane transporter activity; is a carbohydrate derivative transmembrane transporter activity
Child terms with annotated genes: pyrimidine nucleotide-sugar transmembrane transporter activity (7); purine nucleotide-sugar transmembrane transporter activity (1)
Aspect: molecular function
Evidence codes: IBA biological aspect of ancestor

Genes annotated directly (1):
- slc35e3 (solute carrier family 35 member E3): enables, IBA

Further genes annotated to more specific terms (8):
slc35c1 slc35b4 slc35a3a slc35a2 slc35a4 slc35d1b slc35b1 slc35a5
